Organism: Homo sapiens
Source: Enrichr library Orphanet Augmented 2021
Set type: genes associated with a disease
Resource: http://www.orphadata.org/

Genes (101):
WWTR1 PTPRG MEIS2 BCAR1 AMOTL1 AGAP1 ITSN1 PCGF2 NR2F1 TLN2 LRP4 DIXDC1 DZIP1 MPDZ TJP1 LRCH2 RBFOX2 FLNC ANK2 NR2F2 DDAH1 TUSC3 GAREM1 LARP6 CACNA2D1
OBSL1 SCARA3 EPB41L1 ZFHX4 PPFIBP1 LAMB1 RASAL2 ENAH MAGI1 FKBP9 LIFR MYH10 CAP2 ROBO1 CSRNP3 EHBP1 UGGT2 NCKAP1 DAB2IP DOCK7 PARD3 TEAD1 DCBLD2 MAP1B TENM3
ADAMTS9 EGFR LRRC49 SMARCA1 KIAA1549 FAT4 TANC1 FIGN FLRT3 SCHIP1 LRP6 PTK2 EML1 ADCY6 RAI14 LRIG3 ARHGEF12 DENND2B ADGRL2 HSPA12A PCDH7 DST NFIB PARVA FARP1
ARHGEF17 IFT81 SLIT2 ANTXR1 FAT1 GLRB AMOTL2 CCN1 KIAA1549L FHOD3 MID1 APBB2 RHOBTB3 CHST3 KIRREL1 PRICKLE2 NAV2 RND3 LCA5 FERMT2 NUAK1 PTPN21 CDC42BPA RASSF8 PDE10A
PLOD2

Set: 15q14 microdeletion syndrome ORPHA:261190
